Organism: Mus musculus
Source: miEAA, miRWalk GO mature

microRNAs (1):
mmu-miR-34b-5p

microRNA set: GO0046415 urate metabolic process
